# Bleeding diathesis due to glycoprotein VI deficiency ORPHA:98885

Organism: Homo sapiens
Source: Enrichr library Orphanet Augmented 2021
Set type: genes associated with a disease
Resource: http://www.orphadata.org/

Genes (101):
- MPIG6B (megakaryocyte and platelet inhibitory receptor G6b)
- CFP (complement factor properdin)
- LOXHD1 (lipoxygenase homology PLAT domains 1)
- LY6G6F (lymphocyte antigen 6 family member G6F)
- PADI4 (peptidyl arginine deiminase 4)
- RABGAP1L (RAB GTPase activating protein 1 like)
- DDX11L9 (DEAD/H-box helicase 11 like 9 (pseudogene))
- CR1 (complement C3b/C4b receptor 1 (Knops blood group))
- TMEM91 (transmembrane protein 91)
- GRAP2 (GRB2 related adaptor protein 2)
- ADGRE2 (adhesion G protein-coupled receptor E2)
- RHD (Rh blood group D antigen)
- TRIM58 (tripartite motif containing 58)
- TXK (TXK tyrosine kinase)
- CTSW (cathepsin W)
- CA1 (carbonic anhydrase 1)
- GFI1B (growth factor independent 1B transcriptional repressor)
- FCAR (Fc alpha receptor)
- LY6G6E (lymphocyte antigen 6 family member G6E (pseudogene))
- HEATR9 (HEAT repeat containing 9)
- ARHGAP15 (Rho GTPase activating protein 15)
- ZBP1 (Z-DNA binding protein 1)
- PPBP (pro-platelet basic protein)
- VNN3P (vanin 3, pseudogene)
- FCRL3 (Fc receptor like 3)
- PRKCB (protein kinase C beta)
- CHRNA2 (cholinergic receptor nicotinic alpha 2 subunit)
- HELB (DNA helicase B)
- FAM153B (family with sequence similarity 153 member B)
- HEMGN (hemogen)
- MPL (MPL proto-oncogene, thrombopoietin receptor)
- SLC4A1 (solute carrier family 4 member 1 (Diego blood group))
- GPR18 (G protein-coupled receptor 18)
- PARP15 (poly(ADP-ribose) polymerase family member 15)
- TOGARAM2 (TOG array regulator of axonemal microtubules 2)
- KLHL6 (kelch like family member 6)
- EPB42 (erythrocyte membrane protein band 4.2)
- RAB37 (RAB37, member RAS oncogene family)
- SEMA4D (semaphorin 4D)
- KIAA2012 (KIAA2012)
- TUBB1 (tubulin beta 1 class VI)
- PATL2 (PAT1 homolog 2)
- PIK3CG (phosphatidylinositol-4,5-bisphosphate 3-kinase catalytic subunit gamma)
- GATA1 (GATA binding protein 1)
- ALAS2 (5'-aminolevulinate synthase 2)
- DDX11L10 (DEAD/H-box helicase 11 like 10 (pseudogene))
- FCRL5 (Fc receptor like 5)
- BEND2 (BEN domain containing 2)
- TAC4 (tachykinin precursor 4)
- MDM4 (MDM4 regulator of p53)
- SLC24A4 (solute carrier family 24 member 4)
- MYO1F (myosin IF)
- WHAMMP3 (WHAMM pseudogene 3)
- ITGA2B (integrin subunit alpha 2b)
- ACRBP (acrosin binding protein)
- SPN (sialophorin)
- TRAPPC3L (trafficking protein particle complex subunit 3L)
- FCN1 (ficolin 1)
- TREML2 (triggering receptor expressed on myeloid cells like 2)
- IKZF3 (IKAROS family zinc finger 3)
- RASGRP4 (RAS guanyl releasing protein 4)
- NLRP12 (NLR family pyrin domain containing 12)
- GP6 (glycoprotein VI platelet)
- ITK (IL2 inducible T cell kinase)
- FCRL1 (Fc receptor like 1)
- LILRA2 (leukocyte immunoglobulin like receptor A2)
- TPH2 (tryptophan hydroxylase 2)
- KLRD1 (killer cell lectin like receptor D1)
- GP9 (glycoprotein IX platelet)
- F2RL3 (F2R like thrombin or trypsin receptor 3)
- C11orf21 (chromosome 11 open reading frame 21)
- GYPA (glycophorin A (MNS blood group))
- SIGLEC10 (sialic acid binding Ig like lectin 10)
- SLFN14 (schlafen family member 14)
- CSF3R (colony stimulating factor 3 receptor)
- ALOX12 (arachidonate 12-lipoxygenase, 12S type)
- SMPD4P1 (sphingomyelin phosphodiesterase 4 pseudogene 1)
- HBG2 (hemoglobin subunit gamma 2)
- CLEC12A (C-type lectin domain family 12 member A)
- DYTN (dystrotelin)
- CLEC1B (C-type lectin domain family 1 member B)
- TESPA1 (thymocyte expressed, positive selection associated 1)
- RGS18 (regulator of G protein signaling 18)
- CRLF3 (cytokine receptor like factor 3)
- PTPRC (protein tyrosine phosphatase receptor type C)
- GCSAML (germinal center associated signaling and motility like)
- TAL1 (TAL bHLH transcription factor 1, erythroid differentiation factor)
- CCDC30 (coiled-coil domain containing 30)
- NIBAN3 (niban apoptosis regulator 3)
- CABP5 (calcium binding protein 5)
- MEFV (MEFV innate immunity regulator, pyrin)
- PF4 (platelet factor 4)
- NPIPB4 (nuclear pore complex interacting protein family member B4)
- LST1 (leukocyte specific transcript 1)
- SLC11A1 (solute carrier family 11 member 1)
- TTC16 (tetratricopeptide repeat domain 16)
- PRAM1 (PML-RARA regulated adaptor molecule 1)
- SNX29P2 (sorting nexin 29 pseudogene 2)
- ZNF333 (zinc finger protein 333)
- SLFN12L (schlafen family member 12 like)
- TREML1 (triggering receptor expressed on myeloid cells like 1)
